# MP_INTERRUPTED_AORTIC_ARCH_TYPE_B

Organism: Mus musculus
Source: MSigDB 2026.2.Mm, Mammalian Phenotype Ontology

complete discontinuation/blockage between the ascending and descending aorta with the interruption located between second carotid artery and ipsilateral subclavian artery

Members (16):
Ermp1, Chd7, Sema3c, Drc1, Foxc2, Hoxa1, Smg9, Vegfa, Tgfb2, Tfap2a, Kat6a, Eya1, Tab1, Gbx2, Brd2, Ssr2

Exact source: MP:0011659
